MELPHALAN
Homo sapiens, DGIdb

Targets (21):
- ABCB1 (ATP binding cassette subfamily B member 1): PharmGKB
- ABCC1 (ATP binding cassette subfamily C member 1 (ABCC1 blood group)): NCI
- ABL1 (ABL proto-oncogene 1, non-receptor tyrosine kinase): NCI
- AR (androgen receptor): DTC
- CDK12 (cyclin dependent kinase 12): JAX-CKB
- CDKN1A (cyclin dependent kinase inhibitor 1A): NCI
- CTLA4 (cytotoxic T-lymphocyte associated protein 4): PharmGKB
- CYP3A4 (cytochrome P450 family 3 subfamily A member 4): DTC
- EHMT2 (euchromatic histone lysine methyltransferase 2): DTC
- FANCC (FA complementation group C): CIViC
- GSTP1 (glutathione S-transferase pi 1): NCI
- IFNG (interferon gamma): NCI
- MGMT (O-6-methylguanine-DNA methyltransferase): NCI
- NFE2L2 (NFE2 like bZIP transcription factor 2): DTC
- NR1H4 (nuclear receptor subfamily 1 group H member 4): DTC
- OPLAH (5-oxoprolinase, ATP-hydrolysing): NCI
- PLAT (plasminogen activator, tissue type): NCI
- POLR1G (RNA polymerase I subunit G): PharmGKB
- RORC (RAR related orphan receptor C): DTC
- SLC7A5 (solute carrier family 7 member 5): PharmGKB
- TP53 (tumor protein p53): DTC
